Organism: Homo sapiens
Source: Harmonizome dataset GO Biological Process Annotations 2025
Set type: biological process
Association: gene-biological process associations from curated gene annotations
Measurement: association by literature curation

Genes (10):
- PLA2G6 (phospholipase A2 group VI)
- PLA2G4A (phospholipase A2 group IVA)
- PLA2G5 (phospholipase A2 group V)
- PNLIPRP2 (pancreatic lipase related protein 2 (gene/pseudogene))
- ENPP2 (ectonucleotide pyrophosphatase/phosphodiesterase 2)
- PLA2G10 (phospholipase A2 group X)
- PLA2G15 (phospholipase A2 group XV)
- PNPLA8 (patatin like domain 8, phospholipase A2)
- PLA2G7 (phospholipase A2 group VII)
- LIPC (lipase C, hepatic type)

Gene set: phosphatidylcholine catabolic process
The chemical reactions and pathways resulting in the breakdown of phosphatidylcholines, any of a class of glycerophospholipids in which the phosphatidyl group is esterified to the hydroxyl group of choline. (Gene Ontology, GO_0034638)
Link: http://amigo.geneontology.org/amigo/term/GO:0034638
